IDG Drug Targets 2022
Organism: Homo sapiens
Source: Enrichr
Each entry lists protein targets of a drug or compound.

Ethanol: GRIN3A, GLRA1, GLRA2, GABRB2, GABRA4, GABRD
Plerixafor: CCR2, CXCL12, CXCR4, ACKR3, CCR4
Nabumetone: MAOA, CYP1A2, SLC6A2, PTGS1, PTGS2
Tiludronic Acid: PTPN1, MMP8, MMP14, MMP2, TCIRG1
Linopirdine: KCNQ1, KCNQ2, KCNQ3, KCNQ4, KCNQ5
Diosmetin: KDM1A, IPMK, CYP1B1, IP6K2, ABCC1
Stearic Acid: ACHE, FABP4, PPARA, PPARG, PPARD
Dodecanoic Acid: PPARA, FFAR1, PPARG, GPR84, PPARD
Granisetron: CHRNB2, SLC47A1, CHRNA4, CHRNA3, SLC22A2, HTR3B, HTR3A, KCNH2
Solifenacin: CHRM3, CHRM4, CHRM1, CHRM2, CHRM5
Nitroxoline: CTSB, BRD4, COMT, METAP2, PTGS2
Zinc Chloride: GPR39, PPP3CA, AR, CA2, UBE2T, FYN, SLC6A2, EGFR
Sodium Aurothiomalate: CTSL, TXNRD1, ADORA3, FYN, EGFR
Tenidap: CYP2C9, ALOX5, CYP1A2, PTGS1, PTGS2, KCNJ4
Finasteride: CYP2C9, SRD5A2, HSD3B1, SRD5A1, CYP2C19
Ethyl Hydroxybenzoate: CA12, CA2, CA1, CA7, CA9, ESR1, ESR2, CA14
Resorcinol: CA13, CA12, CA2, CA5B, CA5A, CA9, PTGS1, CA14
Umeclidinium: CHRM3, CHRM4, CHRM1, CHRM2, CHRM5
Cevimeline: CHRM3, CHRM4, CHRM1, CHRM2, CHRM5
Afamelanotide: MC3R, MC1R, MC5R, MC4R, ADA
Cyanocobalamin: AMN, MTRR, MMAB, TCN2, TCN1, MMAA, MTR
Serine: ACHE, BCHE, SLC1A5, SLC7A10, GGT1
Idelalisib: PIK3CB, PIK3CA, PIK3CD, PRKDC, PIK3C3, PIK3CG
Istradefylline: ADORA2B, MAOB, ADORA2A, ADORA3, ADORA1
Safinamide: SIGMAR1, SCN9A, MAOB, MAOA, SCN3A, SCN1A, SCN2A
Alectinib: RET, KDR, ROS1, SRPK1, ALK
Flecainide: HCN4, KCND2, KCNC1, SCN5A, KCNA5, KCNA7, SCN4A, KCNH2
Flibanserin: HTR2C, HTR2A, HTR2B, DRD2, HTR1A, DRD3, DRD4, HTR5A
Tramazoline: ADRA1D, ADRA2C, ADRA1B, ADRA2B, ADRA1A, ADRA2A
Pitolisant: HRH2, BCHE, HRH1, HRH3, KCNH2
Migalastat: MGAM, GLB1, AGL, SI, GAA, GBA2, GLA, LCT
Crisaborole: PDE1A, PDE4D, PDE4C, PDE4B, PDE4A, PDE7A
Baricitinib: GAK, BMP2K, AAK1, JAK3, TYK2, JAK1, JAK2
Apatinib: RET, SRC, KIT, KDR, CSK
Copanlisib: PIK3CB, PIK3CA, PIK3CD, MTOR, PIK3CG
Abemaciclib: CDK9, CDK7, CDK6, CDK4, CDK1, KCNH2
Acalabrutinib: TEC, LYN, ERBB4, ERBB2, TXK, BTK, BMX
Cannabidiol: FAAH, GPR18, CNR2, GPR55, CNR1, TRPV1, TRPV2
Dacomitinib: SRC, LCK, ERBB4, ERBB2, JAK3, EGFR
Sitosterol: ACHE, POLB, MAOB, MAOA, F2, NFKB1, DPP4
